GO term: taurine biosynthetic process
Species: Xenopus tropicalis
Database: Gene Ontology annotations
Description: The chemical reactions and pathways resulting in the formation of taurine (2-aminoethanesulfonic acid), a sulphur-containing amino acid derivative important in the metabolism of fats.
Identifier: GO:0042412
Synonyms: taurine anabolism; taurine biosynthesis; taurine formation; taurine synthesis
Parent terms: is a taurine metabolic process; is a alkanesulfonate biosynthetic process
Aspect: biological process
Evidence codes: IBA biological aspect of ancestor; IEA electronic annotation

Genes annotated directly (3):
- csad (cysteine sulfinic acid decarboxylase): involved in, IBA
- cdo1 (cysteine dioxygenase type 1): acts upstream of or within, IEA
- fmo3 (flavin containing dimethylaniline monoxygenase 3): involved in, IBA
